Organism: Candida dubliniensis CD36
Source: Gene Ontology annotations
Aspect: cellular component
Evidence codes: IEA electronic annotation

Genes annotated directly: located in, IEA (11):
CAS1, ESC4, HDA1, HHT2, HHT21, HST1, HST2, HST3, HTA1, MCD1, PDS5

GO term: chromosome, subtelomeric region
A region of the chromosome, adjacent to the telomere (on the centromeric side) that contains repetitive DNA and sometimes genes. This region is usually heterochromatin.
Identifier: GO:0099115
Synonyms: subtelomere
Parent terms: is a chromosome, telomeric region
